Mineralcorticoids Secretion Regulation
Homo sapiens, Enrichr library Elsevier Pathway Collection

Set type: genes taking part in a curated pathway
Resource: http://www.transgene.ru/disease-pathways/

Genes (38):
ADCY10 AGT AGTR1 ATF1 AVP AVPR2 BRAF CACNA1C CACNA2D1 CACNB2 CAMK1 CREB1 CYP11A1 CYP11B1 CYP11B2 CYP21A2 EDN1 EDNRA EDNRB GNA11 GNAQ GNAS HSD3B2 ITPR1 MAP2K1
MAP2K2 MAPK1 MAPK3 MAPKAPK2 MAPKAPK3 MC2R NR4A1 NR4A2 PLCB1 PRKD1 RASGRF1 RASGRP1 STAR
